scrapie
Mus musculus, Rat Genome Database disease ontology annotations

A fatal disease of the nervous system in sheep and goats, characterized by pruritus, debility, and locomotor incoordination. It is caused by proteinaceous infectious particles called PRIONS.

Identifier: DOID:5434
Synonyms: Rida
Parent terms: is a prion disease; is a Sheep Diseases
Evidence codes: IDA direct assay; IEP expression pattern; IMP mutant phenotype; ISO sequence orthology

Genes annotated directly (18):
- Sod1 (superoxide dismutase 1, soluble): ISO from CTD PMID:11701772
- Spp1 (secreted phosphoprotein 1): IDA PMID:16412998
- Jak2 (Janus kinase 2): IEP PMID:17897356
- Atf6 (activating transcription factor 6): ISO from CTD PMID:23349890
- Slc6a4 (solute carrier family 6 (neurotransmitter transporter, serotonin), member 4): susceptibility, IMP PMID:16730863
- Ccl5 (C-C motif chemokine ligand 5): IEP PMID:22787236
- Ccr1 (C-C motif chemokine receptor 1): IMP PMID:18396336
- Stat1 (signal transducer and activator of transcription 1): IEP PMID:17897356
- Mir146 (microRNA 146): IEP PMID:22363497
- Negr1 (neuronal growth regulator 1): IEP PMID:29087046
- Casp3 (caspase 3): IEP PMID:27921253
- Casp9 (caspase 9): IEP PMID:27921253
- Cd209a (CD209a antigen): IMP PMID:27522473
- Pdia3 (protein disulfide isomerase associated 3): IEP PMID:15772339
- Stat3 (signal transducer and activator of transcription 3): IDA PMID:17897356
- Cr2 (complement receptor 2): IMP PMID:29202042
- Prnp (prion protein): ISO from CTD PMID:11701772 | onset, ISO PMID:29157304
- Bax (BCL2-associated X protein): IEP PMID:27921253
